cell surface receptor protein serine/threonine kinase signaling pathway
Drosophila melanogaster, Gene Ontology annotations

The series of molecular signals initiated by an extracellular ligand binding to a receptor on the surface of the target cell where the receptor possesses serine/threonine kinase activity, and ending with the regulation of a downstream cellular process, e.g. transcription.

Identifier: GO:0007178
Synonyms: transmembrane receptor protein serine/threonine kinase signalling pathway
Parent terms: is a enzyme-linked receptor protein signaling pathway
Child terms with annotated genes: SMAD protein signal transduction (4); transforming growth factor beta receptor superfamily signaling pathway (16)
Aspect: biological process
Evidence codes: IBA biological aspect of ancestor; IEA electronic annotation

Genes annotated directly: involved in, IBA (5):
- Actbeta (Activin-beta)
- daw (dawdle)
- dpp (decapentaplegic)
- ECSIT (ECSIT)
- myo (myoglianin)

Genes annotated directly: involved in, IEA (5):
- tkv (thickveins)
- sax (saxophone)
- wit (wishful thinking)
- babo (baboon)
- put (punt)

Further genes annotated to more specific terms (8):
Mad gbb shn Dad mav Smox scw Med
